autosomal recessive pseudohypoaldosteronism type 1
Drosophila melanogaster, Alliance of Genome Resources disease annotations

A pseudohypoaldosteronism characterized by enal salt wasting and high concentrations of sodium in sweat, stool, and saliva that has material basis in homozygous or compound heterozygous mutation in any one of 3 genes encoding subunits of the epithelial sodium channel (ENaC): SCNN1A, SCNN1B, or SCNN1G.

Identifier: DOID:0060854
Synonyms: autosomal recessive PHA 1; autosomal recessive pseudohypoaldosteronism type I; PHA1B; recessive pseudohypoaldosteronism type I
Parent terms: is a autosomal recessive disease; is a pseudohypoaldosteronism
Evidence codes: IEA electronic annotation

Associated genes (6):
- Nach (nach): implicated via orthology, IEA based on Scnn1b (Mmu)
- ppk12 (pickpocket 12): implicated via orthology, IEA based on Scnn1b (Mmu)
- ppk16 (pickpocket 16): implicated via orthology, IEA based on Scnn1b (Mmu)
- ppk22 (pickpocket 22): implicated via orthology, IEA based on Scnn1g (Mmu)
- ppk28 (pickpocket 28): implicated via orthology, IEA based on Scnn1b (Mmu)
- ppk8 (pickpocket 8): implicated via orthology, IEA based on Scnn1b (Mmu)
